GO term: HCN channel complex
Species: Danio rerio
Database: Gene Ontology annotations
Description: A cation ion channel with a preference for K+ over Na+ ions, which is activated by membrane hyperpolarization, and consists of a tetramer of HCN family members. Some members of this family (HCN1, HCN2 and HCN4) are also activated when cAMP binds to their cyclic nucleotide binding domain (CNBD). Channel complexes of this family play an important role in the control of pacemaker activity in the heart.
Identifier: GO:0098855
Synonyms: K/Na hyperpolarization-activated cyclic nucleotide-gated channel complex; potassium/sodium hyperpolarization-activated cyclic nucleotide-gated channel complex
Parent terms: is a voltage-gated potassium channel complex
Aspect: cellular component
Evidence codes: IBA biological aspect of ancestor

Genes annotated directly: part of, IBA (4):
hcn2b, hcn3, hcn4, hcn4l
